# serine-type peptidase complex

Organism: Homo sapiens
Source: Gene Ontology annotations
Aspect: cellular component
Evidence codes: IPI physical interaction

A protein complex which is capable of serine-type peptidase activity.

Genes annotated directly (2):
- F3 (coagulation factor III, tissue factor): part of, IPI with F7 (part of endothelial cell of umbilical vein; existence overlaps blood coagulation) PMID:24998411
- F7 (coagulation factor VII): part of, IPI with F3 (part of endothelial cell of umbilical vein; existence overlaps blood coagulation) PMID:24998411

Further genes annotated to more specific terms (32):
- MASP1 (MBL associated serine protease 1)
- SPCS1 (signal peptidase complex subunit 1)
- SEC11C (SEC11 homolog C, signal peptidase complex subunit)
- SPCS2 (signal peptidase complex subunit 2)
- HTRA2 (HtrA serine peptidase 2)
- C3 (complement C3)
- FCN1 (ficolin 1)
- MASP2 (MBL associated serine protease 2)
- F10 (coagulation factor X)
- SPCS3 (signal peptidase complex subunit 3)
- FCN3 (ficolin 3)
- IMMP2L (inner mitochondrial membrane peptidase subunit 2)
- F5 (coagulation factor V)
- F11 (coagulation factor XI)
- THBD (thrombomodulin)
- IMMP1L (inner mitochondrial membrane peptidase subunit 1)
- F12 (coagulation factor XII)
- PLAUR (plasminogen activator, urokinase receptor)
- SEC11A (SEC11 homolog A, signal peptidase complex subunit)
- F2 (coagulation factor II, thrombin)
- KLKB1 (kallikrein B1)
- PROC (protein C, inactivator of coagulation factors Va and VIIIa)
- MBL2 (mannose binding lectin 2)
- COLEC10 (collectin subfamily member 10)
- PLAU (plasminogen activator, urokinase)
- F9 (coagulation factor IX)
- COLEC11 (collectin subfamily member 11)
- CFH (complement factor H)
- FCN2 (ficolin 2)
- F8 (coagulation factor VIII)
- SEC11B (SEC11 homolog B, signal peptidase complex subunit (pseudogene))
- CFI (complement factor I)

Identifier: GO:1905286
Parent terms: is a peptidase complex
Child terms with annotated genes: serine-type endopeptidase complex (34)
